Phenotype: abnormal somite size
Species: Mus musculus
Database: Mouse Genome Informatics, Mammalian Phenotype annotations of single-gene genotypes
Description: atypical size of any of mesodermal clusters that are arranged segmentally along the anterior posterior axis of an embryo
Identifier: MP:0005222
Synonyms: irregular somite size
Parent terms: is a abnormal somite development
Child terms with annotated genes: decreased somite size (28)

Genes whose perturbation gives this phenotype (8):
- Pofut1 (protein O-fucosyltransferase 1): Pofut1<tm1Pst>/Pofut1<tm1Pst> PMID:12697902; Pofut1<cax>/Pofut1<cax> PMID:19161597
- Notch1 (notch 1): Notch1<tm1Con>/Notch1<tm1Con> PMID:7789282
- Ror2 (receptor tyrosine kinase-like orphan receptor 2): Ror2<tm1Ymi>/Ror2<tm1Ymi> PMID:14745966
- Dll3 (delta like canonical Notch ligand 3): Dll3<pu>/Dll3<pu> PMID:9662403
- Rere (arginine glutamic acid dipeptide (RE) repeats): Rere<om>/Rere<om> PMID:14645126; Rere<om>/Rere<Gt(PTO26)1Byg> PMID:14645126
- Vangl2 (VANGL planar cell polarity 2): Vangl2<Lp>/Vangl2<Lp> PMID:23406901; Vangl2<Lp>/Vangl2<Lp> PMID:14039372
- Hes7 (hes family bHLH transcription factor 7): Hes7<tm1Kag>/Hes7<tm1Kag> PMID:11641270
- Lfng (LFNG O-fucosylpeptide 3-beta-N-acetylglucosaminyltransferase): Lfng<tm1Seco>/Lfng<tm1Seco> PMID:18234727

Further genes annotated to more specific terms (28):
- Akap17b (A kinase anchor protein 17B)
- Aph1a (aph1 homolog A, gamma secretase subunit)
- Stk11 (serine/threonine kinase 11)
- nt (no turning deletion region)
- Msgn1 (mesogenin 1)
- Foxo1 (forkhead box O1)
- Vcl (vinculin)
- Aldh1a2 (aldehyde dehydrogenase family 1, subfamily A2)
- Zeb2 (zinc finger E-box binding homeobox 2)
- Wnt5a (WNT family member 5A)
- Lrp6 (low density lipoprotein receptor-related protein 6)
- Opa1 (OPA1, mitochondrial dynamin like GTPase)
- am (amputated)
- Fgfr1 (fibroblast growth factor receptor 1)
- Huwe1 (HECT, UBA and WWE domain containing 1)
- Rdh10 (retinol dehydrogenase 10 (all-trans))
- Ssbp3 (single-stranded DNA binding protein 3)
- Med12 (mediator complex subunit 12)
- Foxa2 (forkhead box A2)
- Hand2 (heart and neural crest derivatives expressed 2)
- Hira (histone cell cycle regulator)
- Shh (sonic hedgehog signaling molecule)
- Furin (furin, paired basic amino acid cleaving enzyme)
- Nckap1 (NCK-associated protein 1)
- Nog (noggin)
- Aifm1 (apoptosis-inducing factor, mitochondrion-associated 1)
- Prkar1a (protein kinase, cAMP dependent regulatory, type I, alpha)
- Mesp1 (mesoderm posterior 1)
